Compound: ifidancitinib
Species: Homo sapiens
Database: Probes & Drugs

Targets (5):
- CYP1A2 (cytochrome P450 family 1 subfamily A member 2): biochemical pActivity 6.0
- JAK1 (Janus kinase 1): inhibitor; biochemical pActivity 8.68
- JAK2 (Janus kinase 2): biochemical pActivity 7.92; cellular pActivity 6.18
- JAK3 (Janus kinase 3): inhibitor; biochemical pActivity 6.04
- TYK2 (tyrosine kinase 2): biochemical pActivity 7.92
